Gene set: thymidylate
Species: Homo sapiens
Database: Harmonizome dataset GeneRIF Biological Term Annotations
Set type: biological term
Association: gene-biological term associations from literature-supported statements describing functions of genes
Measurement: association by literature curation

Genes (39):
- XRCC1 (X-ray repair cross complementing 1)
- FAS (Fas cell surface death receptor)
- TYMS (thymidylate synthetase)
- EML4 (EMAP like 4)
- ERCC1 (ERCC excision repair 1, endonuclease non-catalytic subunit)
- DUT (deoxyuridine triphosphatase)
- MTHFD1 (methylenetetrahydrofolate dehydrogenase, cyclohydrolase and formyltetrahydrofolate synthetase 1)
- MAPK3 (mitogen-activated protein kinase 3)
- CDKN1A (cyclin dependent kinase inhibitor 1A)
- EGFR (epidermal growth factor receptor)
- SHMT2 (serine hydroxymethyltransferase 2)
- MKI67 (marker of proliferation Ki-67)
- DHFR (dihydrofolate reductase)
- SRC (SRC proto-oncogene, non-receptor tyrosine kinase)
- MORF4L2 (mortality factor 4 like 2)
- MTHFR (methylenetetrahydrofolate reductase)
- ENOSF1 (enolase superfamily member 1)
- BAK1 (BCL2 antagonist/killer 1)
- ALK (ALK receptor tyrosine kinase)
- MIR215 (microRNA 215)
- HK2 (hexokinase 2)
- BCL2 (BCL2 apoptosis regulator)
- E2F1 (E2F transcription factor 1)
- ATIC (5-aminoimidazole-4-carboxamide ribonucleotide formyltransferase/IMP cyclohydrolase)
- DCK (deoxycytidine kinase)
- SLC19A1 (solute carrier family 19 member 1)
- SHMT1 (serine hydroxymethyltransferase 1)
- UMPS (uridine monophosphate synthetase)
- ATP7B (ATPase copper transporting beta)
- TYMP (thymidine phosphorylase)
- TP53 (tumor protein p53)
- MIR192 (microRNA 192)
- TK1 (thymidine kinase 1)
- MYC (MYC proto-oncogene, bHLH transcription factor)
- RRM1 (ribonucleotide reductase catalytic subunit M1)
- NEIL1 (nei like DNA glycosylase 1)
- DPYD (dihydropyrimidine dehydrogenase)
- CMPK1 (cytidine/uridine monophosphate kinase 1)
- RRM2 (ribonucleotide reductase regulatory subunit M2)
